# Immune cell, Skin, Cutaneous Squamous Cell Carcinoma

Organism: Homo sapiens
Source: CellMarker 2.0
Tissue: Skin
Condition: Cutaneous Squamous Cell Carcinoma

Marker genes (1):
- PTPRC (protein tyrosine phosphatase receptor type C): reported as CD45; experiment (PMID 34183355)

Cell Ontology: CL:0000738
Papers: The CD200-CD200R Axis Promotes Squamous Cell Carcinoma Metastasis via Regulation of Cathepsin K. Cancer research 2021 (PMID 34183355)
